Organism: Homo sapiens
Source: ChEA3 tissue library, prostate
Content: genes co-expressed with the factor in samples of this tissue

Co-expressed genes (300):
TUBGCP6, MYO15B, SGSH, MAN2C1, HSF4, PPP6R2, MAPK8IP3, NISCH, MLLT6, SH2B1, ADCY6, SNRNP70, LENG8, CSAD, MAU2, KMT2B, PKD1P6, MBD6, PKD1, CYBC1, TNRC18, KATNIP, CICP14, ZC3H7B, SYMPK,
CRAMP1, CACNA1H, ZBTB4, ARHGEF17, GIGYF1, TNS2, PACS2, LRP1, ULK1, TSC2, GAK, MZF1, RP11-5A19.5, NUMA1, EXD3, SHC2, AP1G2, ABR, PNPLA7, ZZEF1, NEIL1, TMEM198B, DOCK6, PIP5K1C, CSNK1D,
NCOR2, MGRN1, KMT2D, TOM1L2, SETD1B, PKD1P1, DMPK, TMEM63A, SLC27A1, ZSCAN18, LMF1, PLIN4, HDAC5, KDM4B, RP11-958N24.1, PICK1, ZNF444, PPP1R13B, SLC25A29, RABEP2, CBX7, STAT6, SYT7, TSPOAP1, EVL,
FLCN, NPIPA1, COL18A1, EXOC7, EP400, LTBP4, ADD1, TRPM4, NUCB1, BAHCC1, CUL9, EBF4, TCF25, SEMA4C, CYTH1, CYTH2, TAF1C, SIDT2, TEP1, BCAM, BICRA, DGKD, MTMR3, FOXP4, FHIP2B,
HEXD, SPPL2B, SRRM2, CALCOCO1, MEGF8, PACS1, SNED1, FBXL8, CDK10, LTBP3, TEPSIN, ZNF423, MAN2A2, PLXNA3, ANO7, ZNF862, PILRB, TNS1, CRY2, NATD1, ADGRA2, EZH1, RAB11FIP3, FAM193B, ERBB2,
PTPRS, D2HGDH, ZACN, FLYWCH1, FBXW4, CSPG4P10, GGA1, ZMIZ2, SEMA4D, BOC, TRAPPC12, MNT, PALM, DMWD, PLXNB2, SORBS3, PLXNB1, CUX2, PLEKHM1P1, NPDC1, CABIN1, INO80E, TRPV1, WNK4, SLC12A4,
USP20, RTEL1-TNFRSF6B, PER1, NFATC4, SAMD4B, HDAC7, PLA2G6, GABBR1, GNPTG, TTLL3, DIP2A, HECTD4, HIC1, PHLDB3, CBFA2T2, DLGAP4, ITPKB, DNAH1, TACC2, CAMTA2, GTPBP1, WHRN, CIC, PTOV1, RP11-192H23.4,
AKT2, BICDL2, MUM1, PLEKHO2, ZNF710, RP11-274B21.3, CCDC57, FURIN, CFAP410, DTX3, SIN3B, TMEM94, TBC1D17, CHD3, VIPR1, AP5Z1, SLC25A42, DDX39B, DENND2B, KDM5D, TAGLN, KLHL36, UNK, ATG16L2, SEC31B,
MCM3AP, PROB1, FBRS, ARHGEF1, NCKAP5L, ADCY5, ENGASE, GRAMD1A, ELN, SRCAP, ADAM33, SPEG, SIPA1L3, PRR12, LCAT, TRANK1, LZTS2, JPH2, ABCD4, EHMT1, ACIN1, RP11-384K6.6, SUGP2, SLC23A2, SUN2,
SLC22A23, AKNA, OBSCN, MECP2, TSPAN9, NECTIN2, IDUA, COL27A1, PIGL, TEAD3, MLXIP, PPP1R12C, STAT2, NR4A1, FBLN1, HDAC4, EVC, PCED1A, FHIP1B, PDGFRB, MYL9, DTX2P1, IFT140, MAP3K12, NSUN5P1,
SGSM3, MCF2L, MEF2D, SLC16A8, SDK2, SH3GLB2, RREB1, GALNT17, ATF6B, KANK2, LRCH4, FOXF1, ACCS, TPCN2, ACACB, SEMA4G, HMCN2, CTIF, RP11-274B21.4, NKD1, KIF13B, KSR1, ZBTB16, SOX13, EMILIN1,
PML, HERC2, STAT5B, POLR3E, IQSEC1, SMARCC2, PTGIS, BBS1, CRTC3, MYO9B, MYO1F, LIMS2, ARAP1, KLHL29, CSPG4, CACNA1C, PI4KAP2, AXIN2, TRIM56, CBFA2T3, SEC16A, RP11-514P8.6, CLUHP3, GSN, FLNA

Transcription factor: SGSM2 (small G protein signaling modulator 2)
